Organism: Homo sapiens
Source: DisGeNET, all sources
Class: Disease or Syndrome

Score 0.1 to 0.3 (16):
CYP21A2, KCNJ5, PRKACA, PDE8B, PDE11A, CYP11B1, CYP11B2, AIRE, CACNA1D, CYP17A1, NR3C1, HSD3B2, PRKAR1A, USP8, TBC1D24, CDH23

Score below 0.1, mostly text-mined (17):
POMC, GIP, SMUG1, BCL2, CGA, CGB3, CYP3A7, HTC2, MEN1, PRKACB, STAR, SULT2A1, ARMC5, COASY, CGB5, CGB8, LOC110673972

Disease: Adrenal hyperplasia
UMLS: C1621895
